Compound: ADIPIPLON
Species: Homo sapiens
Database: DGIdb

Targets (19):
- GABRA6 (gamma-aminobutyric acid type A receptor subunit alpha6): agonist; ChEMBL, TdgClinicalTrial
- GABRR2 (gamma-aminobutyric acid type A receptor subunit rho2): TdgClinicalTrial
- GABRR3 (gamma-aminobutyric acid type A receptor subunit rho3): TdgClinicalTrial
- GABRR1 (gamma-aminobutyric acid type A receptor subunit rho1): TdgClinicalTrial
- GABRQ (gamma-aminobutyric acid type A receptor subunit theta): agonist; ChEMBL, TdgClinicalTrial
- GABRA5 (gamma-aminobutyric acid type A receptor subunit alpha5): agonist; ChEMBL, TdgClinicalTrial
- GABRD (gamma-aminobutyric acid type A receptor subunit delta): agonist; ChEMBL, TdgClinicalTrial
- GABRB2 (gamma-aminobutyric acid type A receptor subunit beta2): agonist; ChEMBL, TdgClinicalTrial
- GABRG2 (gamma-aminobutyric acid type A receptor subunit gamma2): agonist; ChEMBL, TdgClinicalTrial
- GABRP (gamma-aminobutyric acid type A receptor subunit pi): agonist; ChEMBL, TdgClinicalTrial
- GABRA1 (gamma-aminobutyric acid type A receptor subunit alpha1): agonist; ChEMBL, TdgClinicalTrial
- GABRG1 (gamma-aminobutyric acid type A receptor subunit gamma1): agonist; ChEMBL, TdgClinicalTrial
- GABRA3 (gamma-aminobutyric acid type A receptor subunit alpha3): agonist; ChEMBL, TTD, TdgClinicalTrial
- GABRA2 (gamma-aminobutyric acid type A receptor subunit alpha2): agonist; ChEMBL, TdgClinicalTrial
- GABRG3 (gamma-aminobutyric acid type A receptor subunit gamma3): agonist; ChEMBL, TdgClinicalTrial
- GABRB1 (gamma-aminobutyric acid type A receptor subunit beta1): agonist; ChEMBL, TdgClinicalTrial
- GABRE (gamma-aminobutyric acid type A receptor subunit epsilon): agonist; ChEMBL, TdgClinicalTrial
- GABRB3 (gamma-aminobutyric acid type A receptor subunit beta3): agonist; ChEMBL, TdgClinicalTrial
- GABRA4 (gamma-aminobutyric acid type A receptor subunit alpha4): agonist; ChEMBL, TdgClinicalTrial
